Organism: Mus musculus
Source: Enrichr library Allen Brain Atlas 10x scRNA 2021
Set type: marker genes of a cell type
Resource: https://portal.brain-map.org/

Up-regulated or higher (201):
Rundc3b, Kmt5a, Map3k14, Dnlz, Myo10, Mapk6, Hnrnpll, Gar1, Mcl1, Denr, Arih2, Sar1a, Runx2, Rab5if, Srxn1, Ddhd1, Tmprss15, Eprs1, Nrdc, Paqr9, Ppp1r1a, Rnf10, Rgs20, Tbc1d2, Frmd6,
Tpd52, Rasa3, Arf6, Errfi1, Nol4l, Lsm7, Rasl11b, Slc20a1, 1500009L16Rik, Tmem165, Arc, Fosb, Desi1, Dusp14, Gng4, Chmp2a, Xpo1, Junb, Pcsk1, Upf3a, Ipo5, Epb41l2, Dad1, Auh, Actn1,
Prkar2a, Usp28, Prr7, Tlcd2, Cotl1, Pdrg1, Lsm2, Fmnl1, Kctd10, Rap1b, Slc9a5, Ing2, Cep85, Pmepa1, Stat3, Nr4a1, Med27, Dot1l, Ciao2b, Tex261, Ccn4, Rnd3, Xbp1, Adam19, Dgcr6,
Tmem126a, Medag, Btg1, Txndc17, Tmem50a, Noct, Ca12, Rgs2, Synrg, Dipk2a, Flot2, Por, Actn4, Cdk13, Cul4b, Mex3c, Eno1, Rassf1, Rab11fip3, Zfp451, Lsm12, Emb, Triap1, Mrps11, Atxn7,
Cmc2, Cep20, Serf1, Eif2b3, Samd4b, Msmo1, Atp6v1h, Zc3h12c, Cisd2, Garem1, Usp53, Otud1, Bdnf, Bace1, Pitpnm3, Sergef, Tspan17, Mrps18a, Dhps, Ube2i, Med13, Vgll4, Slc9a9, Cdv3, Itga9,
Pip4k2c, Kcnv1, Nptx2, Sh3d19, Sec61b, Stk40, Tspan31, Ckap4, Dock1, Arrb1, Mrpl33, Ppp1r37, Smyd2, Pawr, Lactb, Chst2, Ier3, Mrpl48, Dusp6, Syt5, Sh3gl3, Mir670hg, Peli1, Cdkn1a, Lyset,
Snx30, Ddit3, Irak1bp1, Dag1, Fosl2, Spry2, Csnk1d, Pcnx4, Ntng2, Coro1a, Ppp1r11, Capns1, Magoh, B3gat2, Hsf2, Dnajc17, Kcnk12, Agpat4, Ackr1, Cinp, Dcun1d5, Pdgfa, Sstr2, Gfra1, Odc1,
Dnajb5, Gnb4, Tpm4, Bok, Spmip2, U2surp, Inpp5a, Sertad2, Nr4a3, Ippk, Igsf9b, Prxl2b, Ifrd1, Tsc22d2, Mgat5, Tet3, Tln1, Gm15398, Ccnb1, Jarid2, Arfgap2, Stk32c, Gfm1, F8a, Cux1,
Kdm6b

Down-regulated or lower (34):
- A830018L16Rik (RIKEN cDNA A830018L16 gene)
- Bcl11a (BCL11 transcription factor A)
- Cdr1os (cerebellar degeneration related antigen 1, opposite strand)
- Cpeb3 (cytoplasmic polyadenylation element binding protein 3)
- Csrnp3 (cysteine-serine-rich nuclear protein 3)
- Dab1 (disabled 1)
- Dpp10 (dipeptidylpeptidase 10)
- Dpp6 (dipeptidylpeptidase 6)
- Elmod1 (ELMO/CED-12 domain containing 1)
- Eml6 (echinoderm microtubule associated protein like 6)
- Ftx (Ftx transcript, Xist regulator, non-protein coding)
- Gpr158 (G protein-coupled receptor 158)
- Kcnj3 (potassium inwardly-rectifying channel, subfamily J, member 3)
- Ksr2 (kinase suppressor of ras 2)
- Lrif1 (ligand dependent nuclear receptor interacting factor 1)
- Nav2 (neuron navigator 2)
- Nfib (nuclear factor I/B)
- Nfix (nuclear factor I/X)
- Ntm (neurotrimin)
- Prkca (protein kinase C, alpha)
- Prkn (parkin RBR E3 ubiquitin protein ligase)
- Rgs7 (regulator of G protein signaling 7)
- Rims2 (regulating synaptic membrane exocytosis 2)
- Rit2 (Ras-like without CAAX 2)
- Rora (RAR-related orphan receptor alpha)
- Rpl18 (ribosomal protein L18)
- Rpl23a (ribosomal protein L23A)
- Rpl3 (ribosomal protein L3)
- Rps18 (ribosomal protein S18)
- Rsbn1l (round spermatid basic protein 1-like)
- Ryr2 (ryanodine receptor 2, cardiac)
- Scn1a (sodium channel, voltage-gated, type I, alpha)
- Slc35f1 (solute carrier family 35, member F1)
- Tnrc6b (trinucleotide repeat containing 6b)

Set: Mouse 262 L6 Car3
